Organism: Homo sapiens
Source: ChEA3 tissue library, adipose
Content: genes co-expressed with the factor in samples of this tissue

Co-expressed genes (300):
MYOD1, PAX7, RAPSN, ASB5, ACTC1, MYMK, CHRNA1, DOK7, MYL11, MYBPH, UTS2R, SHD, TNNI1, MYH3, CACNG1, SCT, SMPX, RPL7P3, SOX8, CHRND, DUSP13B, GREP1, HJV, PRKAG3, KLHL41,
TNNT2, MEGF10, C6orf15, SRL, TNNC1, ACTN2, SBK2, FOLR1, MYO18B, CAV3, CACNA1S, PRR32, VGLL2, SCN5A, FNDC5, SSTR5, UNC45B, COX6A2, KISS1, KREMEN2, ARPP21, HSPB3, VASH2, LCE3A, SMYD1,
TRIM54, CAVIN4, ITGB6, PCDH8, MYL4, SGCA, OTOF, CEACAM16, NOTUM, CHRNG, ADGRA1, RAB15, PITX3, CSDC2, TAS1R1, STAC3, FGFR4, FITM1, RP11-134G8.2, SYNPO2L, AGTR2, PACSIN1, POU4F1, XIRP1, STYXL2,
CDH15, MYL1, RP4-614C10.4, MYBPC2, FXYD4, INS-IGF2, RP11-799D4.1, RP11-766F14.2, HS6ST2, ENO3, KRT80, PPFIA4, ANKRD1, TNNT1, TRIM55, HTR3E, CTD-2195M15.1, MSTN, IL17B, CCDC185, NEU2, SRPK3, CNPY1, C1QL4, IGSF23,
CH507-42P11.2, C1orf105, MSGN1, KCNF1, WNT10A, ERFE, HS3ST5, MMP11, NMRK2, MYF6, SERPINA11, TACR3, RP11-146F11.4, KLHL40, ASH2LP1, TTC4P1, JPH2, KCNH2, ELAVL2, RYR1, ARNT2, TPRX1P1, HES6, FAM166AP4, KCNA10,
TMSB15A, SSTR4, JPT1, CACNG4, ACAN, NGFR, HMGA1P7, NES, COL26A1, TTC9, SNRPFP2, ADAMTS7P3, POSTN, RCAN1, CHRNB1, MAPK15, AJUBA, CTD-2503O16.1, MEX3A, HHIPL2, RP11-529A4.4, EFNA2, FTLP15, LRRC14B, SLC7A5,
APOL5, HMGN1P20, ADAM19, UNCX, TEAD4, PRPS1, IGFBPL1, RP11-241I20.4, RP11-718L23.1, NCAM1, RP11-365D23.2, IL20RA, ATXN3L, GPC2, ALPL, SAMD11, ARSI, NXPH2, FOXO6, FLNC, HCN2, SH3GL3, BCRP3, GNG8, TAGLN,
PPME1, KRT16P4, LZTS1, CLIC3, SCX, ENAH, INHBE, AL356806.3, EXTL1, AC079781.5, ANKRD20A18P, ENO1P2, DES, GABRA5, Z83313.1, GUCA1A, NCS1, PRR35, CACNB1, CH507-9B2.2, SHROOM3, MYL10, SKP2, MISP, ACTA2,
CCNA1, MYOM3, CRACD, WNT9A, TH, MYL6B, ERCC2, MYOZ2, MROH7-TTC4, TAFA5, GLRA4, PTK7, MYL2, RBM24, SLC7A3, ACTG1, SEPTIN7P3, ADAMTS7, RP1-8B22.2, CDK5R1, AC005307.3, RP11-359H3.1, TENM2, H1-9P, AC021876.4,
RP11-775L16.1, TPM2, ZAR1, CTD-2323K18.3, PROB1, RP11-386M24.5, LRRN1, CNN1, TMEM25, EPHB3, PDLIM7, SPATS2L, LBX1, FGF21, AC074290.1, RP11-495P10.9, L1TD1, RP11-764I5.1, SYT8, SETP12, ACTA1, CSTP2, CENPF, JPH1, HRC,
RELL2, CRMP1, ACTB, CICP11, PPP2R3B, CRABP1, EGLN3, RP11-666A20.3, TMEM108, IL6RP1, MS4A12, TRPV4, AC018867.1, CST1, CERS1, COL1A1, LINGO2, RP11-622O11.5, FHL3, EN2, UHRF1, DNAJB11, RP11-376N17.4, TGFB1I1, CRIPTOP4,
RIIAD1, CTD-2587H24.1, RPL21P133, GDF6, ZNF668, CYP2W1, TPM4, MRLN, ZNF519P4, TNFSF9, LOXL2, CREB3L1, ASB2, AC009237.17, AC009238.7, CALR4P, NEB, CTPS1, NPAS1, CNN3, CD70, MYOG, RP11-321E2.10, LA16C-349E11.1, SSU72L6

Transcription factor: MYF5 (myogenic factor 5)
